Organism: Homo sapiens
Source: Harmonizome dataset HPO Gene-Disease Associations
Set type: phenotype
Association: gene-phenotype associations by mapping disease genes to disease phenotypes
Measurement: association by data aggregation

Genes (13):
COL4A1 ERCC6 FBN1 FOXC1 LAMB2 LRP2 MITF NDP PAX3 PIK3R1 PITX2 SOX10 STIM1

Gene set: hypoplasia of the iris
Congenital underdevelopment of the iris. (Human Phenotype Ontology, HP_0007676)
Link: http://compbio.charite.de/hpoweb/showterm?id=HP:0007676
